Disease: generalized epilepsy with febrile seizures plus
Species: Mus musculus
Database: Rat Genome Database disease ontology annotations
Description: An generalized epilepsy that is characterized by febrile seizures often with accessory afebrile generalized tonic-clonic seizures with childhood onset.
Identifier: DOID:0060170
Synonyms: GEFS+
Parent terms: is a Febrile Seizures; is a Idiopathic Generalized Epilepsy
Child terms with annotated genes: generalized epilepsy with febrile seizures plus 2 (1); generalized epilepsy with febrile seizures plus 7 (1); generalized epilepsy with febrile seizures plus 10 (1); generalized epilepsy with febrile seizures plus 9 (1); generalized epilepsy with febrile seizures plus 1 (2); Generalized Epilepsy with Febrile Seizures Plus, Type 3 (1); Generalized Epilepsy with Febrile Seizures Plus, Type 5 (1); Generalized Epilepsy with Febrile Seizures Plus, Type 12 (1)
Evidence codes: IAGP association of genotype and phenotype; ISO sequence orthology

Genes annotated directly (7):
- Stx1b (syntaxin 1B): ISO from ClinVar
- Scn1b (sodium channel, voltage-gated, type I, beta): IAGP from MouseDO
- Gabrg2 (gamma-aminobutyric acid type A receptor, subunit gamma 2): IAGP from MouseDO
- Scn1a (sodium channel, voltage-gated, type I, alpha): IAGP from MouseDO; ISO PMID:11823106; ISO from ClinVar PMID:18804930
- Scn2a (sodium channel, voltage-gated, type II, alpha): ISO from ClinVar
- Ano4 (anoctamin 4): ISO from ClinVar PMID:25741868
- Slc32a1 (solute carrier family 32 (GABA vesicular transporter), member 1): ISO from ClinVar

Further genes annotated to more specific terms (3):
Gabrd, Hcn1, Scn9a
